prostanoid receptor activity
Homo sapiens, Harmonizome dataset GO Molecular Function Annotations 2015

Combining with a prostanoid, any compound based on or derived from the prostanoate structure, to initiate a change in cell activity. (Gene Ontology, GO_0004954)

Link: http://amigo.geneontology.org/amigo/term/GO:0004954
Set type: molecular function

Genes (10):
PTGER2, PTGDR, PTGER1, TBXA2R, PPARG, PTGER4, PTGDR2, PTGER3, HPGD, PTGFR
